Aichi virus A846/88: curated Gene Ontology annotations
Source: UniProt-GOA
Evidence codes: EXP inferred from experiment; IDA direct assay; IPI physical interaction; ISS sequence or structural similarity

positive stranded viral RNA replication (biological process, GO:0039690)
- O91464 (Genome polyprotein): involved in, IDA PMID:18653460; involved in, IDA PMID:14512530

host cell Golgi membrane (cellular component, GO:0044178)
- O91464: located in, EXP PMID:30755512

host cell cytoplasm (cellular component, GO:0030430)
- O91464: located in, ISS

host cell cytoplasmic vesicle membrane (cellular component, GO:0044162)
- O91464: located in, EXP PMID:22124328; located in, EXP PMID:24672044; located in, ISS

viral capsid (cellular component, GO:0019028)
- O91464: located in, IDA PMID:27681122; located in, IDA PMID:27595320

ATP hydrolysis activity (molecular function, GO:0016887)
- O91464: enables, ISS

protein binding (molecular function, GO:0005515)
- O91464: enables, IPI with UniProtKB:Q9H3P7 PMID:22124328; enables, IPI with UniProtKB:Q9H3P7 PMID:23572552
